# AGGGAUG

Organism: Homo sapiens
Source: miEAA, miRBase Seed family mature

microRNAs (1):
hsa-miR-6757-5p
